Gene set: PTK2
Organism: Homo sapiens
Source: Harmonizome dataset KEA Substrates of Kinases
Set type: kinase
Association: substrate-kinase associations from low-throughput or high-throughput phosphoproteomics data
Measurement: association by data aggregation
protein tyrosine kinase 2. This gene encodes a cytoplasmic protein tyrosine kinase which is found concentrated in the focal adhesions that form between cells growing in the presence of extracellular matrix constituents. The encoded protein is a member of the FAK subfamily of protein tyrosine kinases but lacks significant sequence similarity to kinases from other subfamilies. Activation of this gene may be an important early step in cell growth and intracellular signal transduction pathways triggered in response to certain neural peptides or to cell interactions with the extracellular matrix. Several transcript variants encoding different isoforms have been found for this gene, but the full-length natures of only three of them have been determined. [provided by RefSeq, Dec 2010] (NCBI Entrez Gene Database, 5747)
Link: http://www.ncbi.nlm.nih.gov/gene/5747

Genes (28):
- LPXN (leupaxin)
- SRC (SRC proto-oncogene, non-receptor tyrosine kinase)
- PXN (paxillin)
- CSK (C-terminal Src kinase)
- ACTN1 (actinin alpha 1)
- WASL (WASP like actin nucleation promoting factor)
- BMX (BMX non-receptor tyrosine kinase)
- EPHA2 (EPH receptor A2)
- INSR (insulin receptor)
- EGFR (epidermal growth factor receptor)
- PTK2 (protein tyrosine kinase 2)
- TRIO (trio Rho guanine nucleotide exchange factor)
- CDCP1 (CUB domain containing protein 1)
- ITGB7 (integrin subunit beta 7)
- SH3GL1 (SH3 domain containing GRB2 like 1, endophilin A2)
- TSC2 (TSC complex subunit 2)
- BCAR1 (BCAR1 scaffold protein, Cas family member)
- ATP2B4 (ATPase plasma membrane Ca2+ transporting 4)
- ARHGEF7 (Rho guanine nucleotide exchange factor 7)
- CTTN (cortactin)
- DLGAP3 (DLG associated protein 3)
- SHC1 (SHC adaptor protein 1)
- PTK2B (protein tyrosine kinase 2 beta)
- ACTN3 (actinin alpha 3)
- RAC1 (Rac family small GTPase 1)
- GRB7 (growth factor receptor bound protein 7)
- RET (ret proto-oncogene)
- ROCK1 (Rho associated coiled-coil containing protein kinase 1)
